Organism: Gallus gallus
Source: miRDB v6.0
Method: targets predicted by MirTarget, scored from 50 to 100; a score above 80 is most likely real

Predicted targets, score 80 to 90 (27):
JPH1, AFF3, LARS, SPOPL, STAP1, FHIP2A, ITGAV, LOC101747868, CBFA2T3, PIAS2, ITGB4, SYNJ1, RCAN1, HLCS, RWDD2B, LAMTOR3, RESF1, FOCAD, KLHL24, BEND4, LRRC34, ADGRA3, MCCC1, CA12, GPHN,
SPOCK1, C5

Predicted targets, score 90 to 100 (4):
CBLB SLC1A7 TRAPPC3L UGGT1

Transcript models since retired from RefSeq, score 80 or more (12):
XM_015277822, XM_015280087, XM_015280088, XM_015284376, XM_015287164, XM_015287541, XM_015293564, XM_015295326, XM_015295327, XM_015295328, XM_015296702, XM_419593

microRNA: gga-miR-1641
